Organism: Homo sapiens
Source: Harmonizome dataset TargetScan Predicted Nonconserved microRNA Targets
Set type: microRNA
Association: target gene-microRNA associations predicted using nonconserved miRNA seed sequences
Measurement: association by computational motif search

Genes (843):
LXN, INPP5J, ZNF439, IRAK4, TMEM132E-DT, CNKSR3, CLCC1, OPN5, ARMC8, ETV7, LYG1, ZKSCAN1, APLNR, OAS1, WBP2NL, AGO4, KIAA1328, PPM1A, RWDD4, ASB12, NNT, ARSD, GPN3, SNCA, NWD1,
FAM162B, IL17A, GTF2H3, ATPAF2, EIF4A1, WDR35, ZNF641, SEZ6L, HJV, LCE1A, KRT7, CD200, BAIAP3, NTM, DFFA, MPZL2, SLC16A14, CAV2, DCSTAMP, EPB41L2, PSME3IP1, CCNE2, GNAL, ZNF474, CKS1B,
SLC36A3, DSC3, PLEKHS1, CAPN14, PRIM2, PRMT5, PPIL3, MICU1, OSBPL10, UNC119B, ST3GAL3, HMOX1, MTMR11, CD3E, FBXO47, RRP36, LOC100130357, LINC02872, BIN3, THAP8, AFG3L2, CFAP73, EPB41L4A, HNF4A, SRFBP1,
PLSCR3, FSTL4, EFHC1, TIMM50, DPAGT1, IMPA1, UROC1, LOC100506688, SNX20, SLC5A2, NIPAL4, GLT1D1, CCDC8, NDRG3, TMEM132D, PEX11B, TGFBI, TMEM242, CCDC136, GPR88, PLEKHA8, GLDC, MAP10, SSH3, KDM4C,
LCN15, MCMDC2, GJC2, FCRLA, TREML2, MYEOV, FBXL17, ADAMTSL5, APLP2, TRIM8, FAN1, SYNGR1, TBXT, VNN2, UTP20, WDR55, DUSP16, CD300LG, NSD2, GOLM1, RBBP4, DNAJC19, KRT10-AS1, EVPL, LARP6,
NOS2, TMPRSS4, IL6R, CLPB, PLIN1, ZNF343, LRRTM4, LOC100506388, GABRP, PDCD11, ACTR8, MBOAT7, FZD7, SHOX, MELTF, DCP1A, ARHGAP25, CWF19L1, ATP6V0E2, IL22RA1, RAB8B, RFT1, MGAM, SLC26A1, CYTH2,
TMBIM6, TLX1, RIC8B, POLE, NRG1, SPIN3, IL17C, ALDH16A1, FGFR2, FLOT1, MAP6D1, PLEKHA5, RASD2, PTDSS2, TLN1, DHRS3, AFAP1, RPRD2, RABEP1, TIMM13, BRINP2, NR2F6, APOBEC2, WBP2, RAD18,
MTCL1, ASAP1, PTMS, ZNF346, CDC42BPB, PRELP, TFRC, NXPH4, TYK2, SKA1, HEYL, TMEM37, TMEM14EP, GPR34, ZNHIT1, SDC3, MON1B, TMEM53, NPR1, GPR132, FNIP2, SFXN3, TEPSIN, RCN3, SLC16A9,
ZNF595, NUDT4, CMTM3, ARSA, CAPN5, ILF3, ZNF155, CAVIN4, FSTL3, EARS2, KLHL3, REEP1, KCNH2, TRAIP, NOTCH3, ZNF648, EHMT1, TPD52L2, BSG, TRADD, STIP1, ICA1, ZNF276, ZNF548, LDLRAD3,
PCDH7, PPP2R2C, FTO, GJB3, RFX1, BTG2, EHD2, GPRC5A, UCK1, SH3PXD2A, NFKBIL1, PTPRQ, CDH24, CSF1R, INPP5A, CST7, ACTR3, ALG12, VDR, OGA, IGHMBP2, KCTD7, CNTNAP3B, CPLX3, BMP8B,
CDY1B, ETNK2, GPD1, AP1M1, RPRD1B, QKI, BCAS3, PIEZO2, MSN, GUCD1, POLM, PSTPIP2, POLR2E, FRMD7, THEMIS2, PPIE, AIM2, SERPING1, MALT1, ZMAT5, INSL3, PRKACB, GOLGA3, ANGPTL2, CYP2S1,
RRM2, CDY1, MUL1, TLCD3A, DTHD1, RNF24, MFHAS1, C8G, ST3GAL1, PALM, TCTA, TICRR, CCL21, MRPS26, CEP164, RD3, UBE2D4, PARP8, ZNF500, DES, CABCOCO1, FGD2, STMN1, SPOPL, KBTBD11,
CD2AP, ALPI, TMEM184B, KRTAP10-2, KLK9, POLL, GALNS, MED9, BMP8A, MRPL35, CDS1, TFE3, ZNF197, ZNF528, MTFMT, CYB561A3, CRIP3, ASGR2, L3MBTL2, CYTH3, NUP62, THBS1, PELI3, C10orf53, ARMC5,
ABCC1, BCAM, PPM1M, GABBR1, NUGGC, ATG101, PSCA, ZNF185, SDC4, PNPLA5, DOK4, GFI1B, RREB1, AK2, ZMIZ2, PSMA5, PLEK, SERPINE2, RGR, CTF1, KRTAP10-9, QNG1, ATOSB, EIF2AK2, TNFRSF10D,
HDAC7, URM1, FAM163A, ALOX15, SLC29A2, VSX2, TMEM52, ZBTB49, FRAT1, IKBKE, RHBDD2, DNAJB13, ARHGDIA, DOCK5, SLC13A5, MINDY3, TMTC4, GOLGA8A, GATA4, MZB1, SLC26A9, PIGQ, GOLGA8B, RBBP8NL, GLIS3,
CCSAP, STRN, ZBTB6, RETREG2, TM9SF4, SHROOM4, SEMA4D, STRADA, ZNF830, PSMB2, PHGR1, FGF23, CLEC17A, FAM3D, DTNA, DMRTA2, POMC, SAMD9, HEXIM1, POLI, BPHL, ELOB, HMGA2, SGSM1, SLX4,
EGF, DAP, OAT, ZNF646, TM4SF20, ZNF782, MED15, SATL1, EEF1AKMT3, FCRL5, KIAA0408, GASK1A, COL21A1, ZSWIM4, CCDC22, ALDH3B2, RNLS, PPP4R3A, ADGRA2, ZNF578, CSK, MCM4, BNIPL, SGSM2, KIF13A,
CCDC13, HAP1, NUDT16L1, DNAJC5G, KATNIP, ORAI1, SLC60A1, C1orf116, PLEKHO2, FYRD1, XKR5, NXPH3, CYP11B2, IRAK1, AKT2, PERP, NECAB3, SLC39A8, PHC2, NHERF2, EMILIN3, ABLIM2, JCAD, FLNC, ZNF33B,
SDK2, SYT6, MAN2A1, FEZF1, LMNB2, FBXO31, GNA12, PKD1, NFATC4, MEIS3, UPF2, ACTMAP, CLBA1, CENPBD1P, RGS6, SLC17A9, GGA1, VAV3, GLUL, IL18BP, TXNDC12, PEX5L, TK2, C17orf78, SNX19,
HGH1, ZNF540, SEPTIN9, ASH2L, FBRS, DAD1, PPP1R12C, OGFOD2, PRKX, SIRT5, CPTP, MICOS10-NBL1, SH3TC2, PHTF2, LRTOMT, IGF2, ABCB8, INS-IGF2, NLRP12, OPA1, SLTM, FUT1, DROSHA, RGS5, APPL1,
ADH1C, GLCE, MED27, SLC1A1, CGNL1, PTPRE, FOXE1, TMEM214, PLXNC1, VAT1, DNAAF19, NBL1, E2F4, CLTCL1, RTCA, DRD2, SCML4, ZNF527, AMOTL2, CDX1, SARM1, SH2D4A, POLR3F, P2RY13, STK38,
ARPIN, AKNA, TRIM7, CENPP, INO80, SPRING1, BCL10, GOT2, FOXN4, GPI, EPOP, GALNT16, RND1, KCNJ11, TMEM86A, ADNP2, BCAP29, TINF2, ITPRIP, PEX5, TMTC2, SFRP5, CAPN11, RBM23, NTRK3,
GABRD, RSL1D1, RASGRP4, ZFP1, PHYHIP, CXCL14, HHAT, CYP1A2, RAD23B, CYP11B1, UFM1, ZNF211, ANXA11, FBXL12, METTL9, KANSL3, CNN2, MRGPRF, SH3BGRL2, ASB16, TSPAN13, DNAAF5, MAP3K3, TNS4, MYT1,
SRPK1, ADH1A, LINC02909, VENTX, LMBR1, RAVER2, LTBR, NDUFA6, TIE1, ACACB, ZNF764, NQO1, PAX2, DSG3, CRIPT, AKAIN1, KIF1A, MMP20, ADH6, MMP15, SIRPB1, GJB2, ARLN, NOD1, SCN1B,
G6PD, PPIL2, ZFYVE27, IL18R1, TRPV4, ITGA3, SERF1B, SERF1A, SMURF2, OC90, PNMA8B, HDAC5, FASN, ZNF529, BPIFA2, MTMR3, ADGRG5, MED13L, TECPR2, NAALAD2, TBXA2R, PARD6B, ZSCAN26, CSTA, PTOV1,
CDC42EP1, SPTB, GFPT2, SRC, TVP23A, KCNN4, RPF1, ZNF670, RAB34, AGRN, ZFP41, SEC16A, DISP3, GLTP, POGLUT3, HERC6, CD1D, LSMEM2, PATE1, CCDC140, GFRA4, FCAMR, UAP1L1, CCR5, GPR15LG,
NEK2, ASPH, TEX19, SLC9A1, ADH1B, SYNDIG1, G6PC2, SNTB1, ZNF200, TOP2A, PGP, LIN28B, RWDD2B, GRIPAP1, TMEM200B, PANK1, RNF182, SF3A2, ABR, ALX4, MXRA8, PRKCG, PPP1R13B, RASA3, PMP22,
TCEAL9, INAVA, DENND2D, RIC8A, GOLGA7B, FKBP11, CFTR, KCNQ1, GPCPD1, SYT3, RBM4B, NACC2, SPATA31J1, RBM17, GALC, TCL1A, SLC16A2, ZNF17, MMS22L, NUDCD3, OGFOD1, RASGRF1, GABRA4, IL11RA, NCOR1,
PLIN5, NIPA1, CIB1, LRRC38, M6PR, ZC3HAV1L, AKR1C4, ZBTB47, RNFT2, TTBK1, RAPGEFL1, TSHR, P2RY4, TXLNG, SLC4A10, KICS2, GRPEL2, BDH2, RAB2B, KLF17, MOAP1, PLIN3, SHPK, ZNF765, HDAC4,
DAB2IP, GRIK3, ZNF831, FOXD4L1, DPY19L2, CORO6, RPS6KA3, TRIM40, KLHL20, SCUBE1, ITPKB, NUCB1, ZBTB3, CSF3, ZNF324, CNTN6, CALHM4, LCOR, RAB6B, RPL32, WFDC12, HPGD, FAM90A1, GAB4, NAT9,
CHRNB4, RMI2, TEC, C1orf198, PRUNE2, MRC2, RBP1, MPIG6B, FAM90A7, BAHD1, LIN7C, RNF214, BARHL1, CAMK2A, TUFM, FOXD4, ANXA13, CPNE7, ZNF16, MROH8, ECT2L, KRT38, IRAG1, ADGRE2, PRRX1,
LYPD6B, TBC1D2B, SCNN1G, SLC12A4, PACRGL, HM13, TP53I11, CDC42EP4, CLEC4M, CPED1, CHST9, TNFSF4, PACC1, AAMP, CD74, KLHDC7B, P2RY8, RASGRP1, TTLL2, KIF3C, ADH5, PARP11, SMR3B, FIBIN, CA14,
KLHL9, FOXN2, OXCT1, RAPH1, FAM89B, TRIM21, SNX32, NBPF14, MUC13, ABCA8, CDH5, NBPF3, LY9, PLAC8, TRDMT1, PEDS1, SLC18B1, UQCRQ, ZNF677, UTP11, ZNF69, PLPBP, TYRO3, ZXDC, GPIHBP1,
SOX13, MESD, CYLC2, SORCS3, CYFIP2, XKR8, SPRYD4, NUMB, SLA2, MAK16, ZNF19, CD53, RASL10B, SPOCK2, RPA1, ZNF490, FBN1, ARMCX5

Gene set: hsa-miR-485-5p
Link: http://www.targetscan.org/cgi-bin/targetscan/vert_70/targetscan.cgi?mirg=hsa-miR-485-5p
